Organism: Homo sapiens
Source: GenCC gene-disease validity submissions

Genes (1):
- CLCN5 (Cl-/H+ antiporter 5): definitive (x-linked, Ambry Genetics); definitive (x-linked, ClinGen) PMID:8559248 PMID:9653142; strong (x-linked, Labcorp Genetics (formerly Invitae)) PMID:9734594 PMID:9734595; supportive (x-linked, Orphanet) PMID:18540256 PMID:21305656; 1 more

Disease: Dent disease type 1
Identifier: MONDO:0010225
